# CU-0906

Organism: Homo sapiens
Source: Probes & Drugs

Targets (6):
- CDK12 (cyclin dependent kinase 12): biochemical pActivity 7.42
- CDK13 (cyclin dependent kinase 13): biochemical pActivity 8.7
- CDK4 (cyclin dependent kinase 4): biochemical pActivity 6.55
- CDK6 (cyclin dependent kinase 6): biochemical pActivity 5.91
- CSNK1D (casein kinase 1 delta): biochemical pActivity 8.4
- CSNK1E (casein kinase 1 epsilon): biochemical pActivity 5.58
